GO term: salivary gland cavitation
Species: Mus musculus
Database: Gene Ontology annotations
Description: The process in which the solid core of salivary epithelium gives rise to the hollow tube of the gland.
Identifier: GO:0060662
Synonyms: salivary gland invagination
Parent terms: is a tube lumen cavitation; part of salivary gland morphogenesis
Aspect: biological process
Evidence codes: IDA direct assay; IMP mutant phenotype

Genes annotated directly (6):
- Cdh1 (cadherin 1): acts upstream of or within, IMP PMID:18816447
- Edar (ectodysplasin-A receptor): acts upstream of or within, IDA PMID:12629675
- Eda (ectodysplasin-A): acts upstream of or within, IDA PMID:12629675
- Nfib (nuclear factor I/B): acts upstream of or within, IMP PMID:25403566
- Tgm2 (transglutaminase 2, C polypeptide): acts upstream of or within, IMP PMID:15970210
- Shh (sonic hedgehog signaling molecule): acts upstream of or within, IDA PMID:16332353
